# ZBTB7C (zinc finger and BTB domain containing 7C)

Organism: Homo sapiens
Source: ChEA3 tissue library, lung
Content: genes co-expressed with the factor in samples of this tissue

Co-expressed genes (300):
FGFR3, KLF5, PRRG4, CYP4X1, PCP4L1, KRT15, ZNF750, CORO2A, SLC15A2, HMGCS2, ILDR1, SDC1, NFE2L2, ANKRD65, ABCC5, FAT2, SPRR3, FOXA1, DTX4, ST6GALNAC1, CDC50B, NIPAL2, SCPEP1, ABCA13, SACK1E,
PPP1R13B, PADI3, GBP6, LRIG1, KIAA1671, SCNN1B, UGT1A13P, RAPGEFL1, AQP3, ATP13A5, ATP2C2, KRT4, CLEC2A, TRPV4, PLXNB1, GGT6, MYO5B, GSN, PLXNA2, LRRC4, KCNS3, TMPRSS11D, GSTA1, MMP28, ST6GALNAC2,
SLC44A4, FXYD3, SGPP2, GLUL, ADH7, MYO1D, ETS2, TRAK1, SGK1, TMT1A, ARHGEF10L, B4GALNT3, CDC42BPG, ABHD2, SYT8, F11R, RALGAPA2, PGLYRP3, CROCC, ADH1C, NOS2, CEBPA, EVX1, SUSD6, RBM47,
BTBD16, FGFR2, PPFIBP2, TMPRSS11A, MYO5C, MPZL2, ERN2, CLCA2, MFSD6L, CRY2, RNF128, ALDH2, NEK4P1, TPPP, NTRK2, COBLL1, GRK3, FAM3B, NECTIN1, SLC22A23, CGN, SOX2, TMPRSS4, HMGN1P16, AHR,
CLCA4, DUOX2, IRF6, CSTA, NKX2-1, RPTN, MAST4, FRY, RAB11FIP1, ARFGEF3, NEBL, GAREM1, NECTIN4, PTPRN2, ACAP2, HNMT, CASZ1, RALGPS1, KIAA1217, ANOS1, PAX9, ARHGEF5, CD9, CELSR1, TBC1D9,
LIMK2, KIF13B, SCNN1G, SELENBP1, GALNT12, ARHGAP27, MARK1, ENTPD3, ENPP4, FUT3, MAP3K6, MECOM, CXCL17, SACK1C, DIPK2A, C2, PLXNB2, GM2A, TMPRSS2, MUC15, FGD5, TJP3, CNDP2, ACOX1, GSTM1,
P2RY1, GLTP, SLC25A29, BCL6, USP54, MUC1, INSR, HLF, TLE2, GPD1L, ANKRD6, PTPRZ1, SLCO2B1, SORT1, DHCR24, ITGB6, TMEM125, PKP1, CDH26, CXCL16, TSPAN3, JMJD7-PLA2G4B, CDK18, TSHZ2, AADACL2,
ITM2B, SLC49A3, ESRP2, BICDL2, SCNN1A, UBL3, MPPED1, KLF4, PDZD2, AGR3, DNALI1, CPEB3, EFCAB14, RORC, SERINC5, RUNX1, HIPK3, CYP4B1, ACSS1, STAT6, CLIC6, DTX3L, SH3YL1, KLHL24, TNFSF10,
DNAJA4, TMTC2, ABLIM1, ELF3, ARHGEF37, UGT1A10, ARSD, ZNF385A, SUSD4, KLK11, RNF144B, CFAP44, FAAH, FAM174B, KLF3, SEMA4A, MAN2B1, RP11-546M4.1, KNDC1, PLEKHA7, MTMR3, MAP6, SLC12A6, RP1-81D8.4, SIDT2,
TNS1, CTSS, SAMHD1, RIPK4, PRKCD, SERPINI2, MARF1, ARAP1, MARCO, ASAH1, CDS1, FCGRT, IFT140, ARHGAP32, FMO6P, MYH14, SLC27A3, SYTL1, EZR, FOLR1, MSR1, MRC1, MR1, CFAP91, FCHO2,
UBE2FP2, TMEM63A, PAK6, FNIP2, SLC34A2, SPATA6, DUOX1, ADGRF5, SERPINA1, C1orf116, FAM110C, ALOX15, SOX21, UBXN10, ALOX5, PPL, TSPAN13, CTSH, TLE3, IVL, CCDC146, DGCR2, ACE, SORBS2, EGR2,
POGZ, RREB1, EHD4, RHOB, SHANK2, LRATD1, IQSEC1, CRACDL, CFAP221, PLXND1, RPL17P11, MFSD6, GPNMB, VILL, ITPR3, MS4A8, SLC15A3, DOCK9, CMYA5, CERS4, RPS6KA1, FOXJ1, DYRK1A, ZNF486, LPL
